Set: SP4
Species: Homo sapiens
Database: Harmonizome dataset Pathway Commons Protein-Protein Interactions
Description: Sp4 transcription factor.  (NCBI Entrez Gene Database, 6671)
Link: http://www.ncbi.nlm.nih.gov/gene/6671
Set type: interacting protein
Association: protein-protein associations from low-throughput or high-throughput protein-protein interaction data
Measurement: association by data aggregation

Genes (10):
- SP1 (Sp1 transcription factor)
- MYC (MYC proto-oncogene, bHLH transcription factor)
- UBC (ubiquitin C)
- ZBTB7A (zinc finger and BTB domain containing 7A)
- CRX (cone-rod homeobox)
- MAX (MYC associated transcriptional regulator X)
- TAF1 (TATA-box binding protein associated factor 1)
- FOXP2 (forkhead box P2)
- E2F1 (E2F transcription factor 1)
- NKX3-1 (NK3 homeobox 1)
